Organism: Candida parapsilosis CDC317
Source: Gene Ontology annotations
Aspect: molecular function
Evidence codes: IEA electronic annotation

Genes annotated directly (1):
- CPAR2_703530 (uncharacterized protein): enables, IEA

Further genes annotated to more specific terms (1):
CPAR2_603750

GO term: O-methyltransferase activity
Catalysis of the transfer of a methyl group to the oxygen atom of an acceptor molecule.
Identifier: GO:0008171
Parent terms: is a methyltransferase activity
Child terms with annotated genes: carboxyl-O-methyltransferase activity (1)
